Relations of Homo sapiens TOMM40L in curated interaction databases, through Pathway Commons

TOMM40L interacts with AFMID (BioGRID) [PMID 26186194]; ENO1 (BioGRID) [PMID 22658674]; HNF4A (BIND) [PMID 14988562]; MOV10 (BioGRID) [PMID 22658674]; NXF1 (BioGRID) [PMID 22658674]; ONECUT1 (BIND) [PMID 14988562]; RAB1B (IntAct/BioGRID) [PMID 21988832]; TOMM22 (IntAct/BioGRID) [PMID 28514442, 33961781]; TOMM6 (BioGRID) [PMID 33961781]; TOMM7 (BioGRID) [PMID 33961781].